Organism: Homo sapiens
Source: MSigDB 2026.2.Hs, Human Phenotype Ontology

Members (9):
CIROZ, GDF1, GAA, TAB2, NR2F2, FHOD3, MYH6, VCL, KLHL24

Set: HP_LEFT_VENTRICULAR_OUTFLOW_TRACT_OBSTRUCTION
Left ventricular outflow tract obstruction. Left ventricular outflow tract (LVOT) obstruction can occur at the valvular, subvalvular, or supravalvular level. In general, there is an obstruction to forward flow which increases afterload, and if untreated, can result in hypertrophy, dilatation, and eventual failure of the left ventricle. [PMID:29262119]
Exact source: HP:0032092
